Compound: JAK-IN-1
Species: Homo sapiens
Database: Probes & Drugs

Targets (4):
- JAK1 (Janus kinase 1): biochemical pActivity 6.76; cellular pActivity 7.51
- JAK2 (Janus kinase 2): biochemical pActivity 9.1; cellular pActivity 6.72
- JAK3 (Janus kinase 3): biochemical pActivity 9.56
- TYK2 (tyrosine kinase 2): biochemical pActivity 5.99
